ADSS2 (Homo sapiens): relations recorded in curated interaction databases

ADSS2 interacts with AASDHPPT (BioGRID) [PMID 26344197]; ACTA1 (HPRD) [PMID 648524]; ADSL (BioGRID) [PMID 27684187]; ADSS1 (IntAct/BioGRID) [PMID 27684187, 28514442, 33961781]; AGL (BioGRID) [PMID 26344197]; AGR2 (BioGRID) [PMID 30575818]; ANXA6 (BioGRID) [PMID 22863883]; APBB1 (IntAct) [PMID 24284412]; APLP1 (BIND) [PMID 15383276]; ARFIP1 (BioGRID) [PMID 26344197]; ARMT1 (BioGRID) [PMID 26344197]; ATG10 (BioGRID) [PMID 20562859]; ATP1A1 (BioGRID) [PMID 27684187]; ATP6V1H (BioGRID) [PMID 27684187]; BARD1 (BIND) [PMID 15383276]; BIRC3 (BioGRID) [PMID 30948266]; BRD4 (BioGRID) [PMID 32416067]; BRD7 (BIND) [PMID 15383276]; CALM1 (DIP) [PMID 16299511]; CALM2 (DIP) [PMID 16299511]; CALM3 (DIP) [PMID 16299511]; CAPNS1 (BioGRID) [PMID 24981860]; CBX3 (BioGRID) [PMID 22863883]; CCNF (BioGRID) [PMID 36114006]; CCT8 (BioGRID) [PMID 27684187].
ADSS2 interacts with CDC37 (BioGRID) [PMID 27684187]; CDSN (BioGRID) [PMID 33961781]; CFTR (IntAct) [PMID 36012204]; CHMP4A (BioGRID) [PMID 22863883]; CHRAC1 (BioGRID) [PMID 22863883]; CST1 (BioGRID) [PMID 36369321]; CTBP1 (BioGRID) [PMID 26344197]; CUL3 (IntAct/BioGRID) [PMID 21145461]; DCK (BioGRID) [PMID 22863883]; DNAJA2 (BioGRID) [PMID 27684187]; DSTN (BioGRID) [PMID 27684187]; EEF1A1 (BioGRID) [PMID 27684187]; EEF2 (BioGRID) [PMID 27684187]; EIF4A3 (BioGRID) [PMID 27684187]; FDPS (BioGRID) [PMID 22863883]; FEZ1 (BIND) [PMID 15383276]; GADD45G (BIND) [PMID 15383276]; GART (BioGRID) [PMID 26344197]; GIT1 (BIND) [PMID 15383276]; GMPS (BioGRID) [PMID 27684187]; GNPNAT1 (BioGRID) [PMID 26344197]; GPRASP2 (BIND) [PMID 15383276]; GSPT2 (BioGRID) [PMID 27684187]; GSR (BioGRID) [PMID 22863883]; H3C1 (BioGRID) [PMID 27684187].
ADSS2 interacts with H3C10 (BioGRID) [PMID 27684187]; H3C11 (BioGRID) [PMID 27684187]; H3C12 (BioGRID) [PMID 27684187]; H3C2 (BioGRID) [PMID 27684187]; H3C3 (BioGRID) [PMID 27684187]; H3C4 (BioGRID) [PMID 27684187]; H3C6 (BioGRID) [PMID 27684187]; H3C7 (BioGRID) [PMID 27684187]; H3C8 (BioGRID) [PMID 27684187]; HAP1 (BIND) [PMID 15383276]; HLA-A (BioGRID) [PMID 27684187]; HLA-B (IntAct) [PMID 17353931]; HNF4A (BIND) [PMID 14988562]; HSD17B10 (BioGRID) [PMID 26344197]; HSPA1A (BioGRID) [PMID 27684187, 32687490]; HSPA1B (BioGRID) [PMID 27684187, 32687490]; HSPA7 (BioGRID) [PMID 27684187, 32687490]; HSPA8 (BioGRID) [PMID 27684187]; HSPB1 (BioGRID) [PMID 27684187]; HSPD1 (BioGRID) [PMID 27684187]; HSPE1 (BioGRID) [PMID 22863883]; HTT (BIND) [PMID 15383276]; IDH1 (BioGRID) [PMID 22863883]; IKBKE (IntAct) [PMID 17353931]; IMMT (BIND) [PMID 15383276].
ADSS2 interacts with IMPA2 (BioGRID) [PMID 26344197]; ING5 (BIND) [PMID 15383276]; KAT5 (BIND) [PMID 15383276]; KAT7 (BIND) [PMID 15383276]; KBTBD7 (BIND) [PMID 15383276]; KLK7 (BioGRID) [PMID 33961781]; KPNA2 (BIND) [PMID 15383276]; KYNU (BioGRID) [PMID 22863883]; LGALS7 (IntAct/BioGRID) [PMID 28514442, 33961781]; LGALS7B (IntAct/BioGRID) [PMID 28514442, 33961781]; LRIF1 (BIND) [PMID 15383276]; LRRK2 (IntAct) [PMID 31046837]; LUC7L2 (BIND) [PMID 15383276]; MAPK14 (BioGRID) [PMID 22863883]; MAPT (IntAct) [PMID 35063084]; MRPL42 (BioGRID) [PMID 33961781]; MYC (BioGRID) [PMID 29467282]; NME2 (BioGRID) [PMID 26344197]; NPB (IntAct/BioGRID) [PMID 28514442, 33961781]; NT5C3A (IntAct/BioGRID) [PMID 30833792]; OAT (BioGRID) [PMID 26344197]; OTUB1 (IntAct) [PMID 26752685]; OXCT1 (BioGRID) [PMID 22863883]; PCBD1 (BioGRID) [PMID 26344197]; PCBP1 (BioGRID) [PMID 27684187].
ADSS2 interacts with PCNA (BioGRID) [PMID 27684187]; PDIA3 (BioGRID) [PMID 22863883]; PFKL (BioGRID) [PMID 26344197]; PPP1CA (BioGRID) [PMID 27684187]; PRDX5 (BioGRID) [PMID 27684187]; PRKN (BioGRID) [PMID 35256949, 35509820]; PRNP (BioGRID) [PMID 36543142]; PTMS (BioGRID) [PMID 22863883]; RAB11A (BioGRID) [PMID 27684187]; RBBP7 (BioGRID) [PMID 22863883]; RMC1 (IntAct/BioGRID) [PMID 33144569]; RNH1 (BioGRID) [PMID 22939629, 27684187]; RPE (BioGRID) [PMID 26344197]; RPL17 (BioGRID) [PMID 27684187]; RPL31 (BioGRID) [PMID 27684187]; RPS11 (BioGRID) [PMID 27684187]; RPS15A (BioGRID) [PMID 27684187]; RPS16 (BioGRID) [PMID 27684187]; RPS28 (BioGRID) [PMID 27684187]; RPS3 (BioGRID) [PMID 27684187]; RPS8 (BioGRID) [PMID 27684187]; SARNP (BioGRID) [PMID 24981860]; SBSN (BioGRID) [PMID 33961781]; SERPINB7 (BioGRID) [PMID 33961781]; SGTA (BioGRID) [PMID 22939629].
ADSS2 interacts with SMAD9 (BIND) [PMID 15231748]; SMYD1 (IntAct/BioGRID) [PMID 23455924, 24981860, 28514442, 33961781]; STIP1 (BioGRID) [PMID 35831314]; TALDO1 (BioGRID) [PMID 22863883, 27684187]; TANGO2 (BioGRID) [PMID 26344197]; TANK (IntAct/BioGRID) [PMID 30561431]; TARDBP (BioGRID) [PMID 27684187]; TGFB1 (BioGRID) [PMID 27684187]; THOP1 (BioGRID) [PMID 22863883]; THRAP3 (BioGRID) [PMID 27684187]; TRIM25 (BioGRID) [PMID 29117863]; TRIM67 (BioGRID) [PMID 36215168]; TUBB3 (BioGRID) [PMID 27684187]; UBE2M (BioGRID) [PMID 28581483]; UMPS (BioGRID) [PMID 26344197]; UQCRFS1 (BioGRID) [PMID 27684187]; VCP (BioGRID) [PMID 29540532, 35562734]; VIM (BIND) [PMID 15383276]; WDR1 (BioGRID) [PMID 22863883, 27684187]; YAP1 (BioGRID) [PMID 25796446]; YWHAQ (BioGRID) [PMID 27684187].